Prolonged ERK activation events
Homo sapiens, Harmonizome dataset Reactome Pathways 2014

Link: http://www.reactome.org/PathwayBrowser/#/R-HSA-169893
Set type: pathway

Genes (27):
HRAS MAPK3 IL6ST CRKL KIDINS220 CRK RAP1A RAF1 IL6 MAP2K2 TYK2 YWHAB RAPGEF1 PTPN11 PLCG1 NGF JAK2 NRAS IL6R CDK1 FRS2 JAK1 BRAF NTRK1 KRAS
MAP2K1 MAPK1
